Organism: Homo sapiens
Source: ENCORI (starBase), predicted sites supported by Argonaute CLIP-seq

Targets (1393):
PCDHGB1 RAI14 PLCG1 SV2A SFRP1 FOS TARDBP NFATC3 GNB4 DSG2 ABCC5 MAP3K8 SLC36A1 PDCD6IP AHRR REV3L NOTCH2 FRRS1L USP9X ZFPM2 ZNF624 AGAP1 LYPLA1 PALLD PXDN
MBP LPCAT1 HNMT RNMT OTUD4 LPGAT1 CD164 LHX8 GREB1 RPL17-C18orf32 FAIM2 VGLL4 CHMP4B PBX1 GOLGA1 TLE3 PLEKHB2 RBPMS2 ARNT ZBTB39 CITED2 RBM14-RBM4 TMEM170B SCD KDM2A
TBX3 KPNA2 CCSAP CALM1 TEK OXR1 ATXN1 HS6ST1 ZFP36 HNRNPU PGM2L1 VDAC3 CYB5D1 GPATCH2L SNX11 DPY19L3 PURA AGFG2 ASPA MOB1B UPF1 UBE2D1 ADD1 TMEM165 DCTN5
C11orf87 CANX KIF5C USP53 ZNF652 THBS1 PCNX1 AC124312.1 TIMP3 ST6GAL1 SPRY4 MRPL19 PDCD6-AHRR ZNF697 NBN ZBTB24 SETD5 TXNDC12 HNRNPA0 FOXP2 MRPS14 RBM18 MTR RIMOC1 MPHOSPH9
CIT TRAPPC6B MDM2 LRSAM1 ASPH FRK TBL1XR1 PGAM1 BSDC1 UBE2D3 SRSF10 PCDHGA3 FAABTP CYB561 RB1 FRS2 BBX TMED7 PABPC3 EVI5 YWHAG TM2D3 SNRPN MMP1 RAB18
KIAA1549L CHERP KDM5B KIAA0408 CHSY1 TMEM209 HDAC4 SSH2 RRAGD PCDHGA12 BCL2L11 MIA3 CAND1 TNRC6B CTNNA2 REV1 HIPK1 SRSF7 PLEKHB1 HMBOX1 KLHL24 STK17B CARM1 DNAJA2 PCDHGB3
UBE2O AP3M2 TSLIG2 TRAM1 POU2F1 CBR4 BTRC ZNF547 SNX27 LNPEP CSNK2A1 APLN OXSR1 ERCC4 TSC1 TMEM245 PTPN13 DENND1B LIN54 B3GALNT2 SLC6A9 ZNF704 TSEN15 CHGB ARL6IP1
DNAJC6 GNA13 CLINT1 ABTB2 IFRD1 TMED5 SFT2D3 RAB39A MFAP3 PCMTD1 SRPK2 SPART AC068896.1 DDX21 DSCC1 LCOR PCDHGA8 GLS MAP3K10 PCDHGB7 NDUFC1 GNG12 DNAJB14 SLC4A4 ZRANB1
PELI1 CRKL CGGBP1 PTPRJ TEAD1 AFF3 MINDY2 GGCT RNF213 ZNF618 SPOCK1 PDP1 ZCCHC24 EEIG1 ATP7A INO80D BPNT2 FBN2 THRB EDEM1 IL17D AC139530.2 PRKAB2 SLC30A7 KPNA1
MSL1 SEPTIN8 CCP110 E2F3 SMARCA1 PTPN12 NPTX1 AC068831.6 MSL2 GOLGA4 USP36 MPV17 CNST SERPINB2 UGCG PCDHGB4 SULF1 SLC25A37 FBXL20 H1-0 USP22 PHF20 SH3PXD2A P2RX4 MTF1
SDC2 RNF4 EYA4 TNKS2 PSMD11 NSUN4 CCND1 JMY TENT4A BTBD3 WWC3 SLAMF6 EFR3A RSF1 SDCBP CAST RAB15 GLI2 ADAM17 RBPMS SRSF1 ELAPOR2 FKTN ESYT2 RAB39B
PCDHGA4 ABCA1 DIRAS1 RALGAPA1 CD47 CTPS2 RAP1B ZDHHC21 MBD2 TAF4B SMAD2 MAGI1 KIT SLC35F5 DDX6 WDR37 CEMIP2 FBRS TUG1 FADS1 STAMBP ARB2A TOLLIP MAPK8 NDUFA1
ETV5 ETS1 KCTD12 PARP4 GPBP1 NRG1 CDC40 TERF2 CADM2 ARF1 SEPTIN2 SMIM13 PPIA RECK SGMS1 STK35 ZFP36L2 FERMT2 FBN1 FAM167A SREBF2 ACOX1 ANKLE2 SNX1 CHST3
SPARC ATOSA CMIP CAPRIN2 ANKRD17 TK1 SOCS5 KCTD7 HECTD2 DYRK1A E2F7 GIT1 FYTTD1 MYBL1 SLC16A6 SCG3 SLC25A36 DCAKD PDCL ZNF431 KIF14 HEXIM1 ZNF326 NRP1 PHIP
USP14 PRC1 FRAT2 CPEB3 GABRA1 ITGB8 DHCR24 CCDC121 VAPB GBX2 TULP4 AP1M1 CBX5 XRN1 BEND4 CLN8 TMEM167B PLXNB2 PLCL2 IRGQ PKDCC PIK3R1 GALNT7 RGS5 TXLNG
TAOK1 MESD BTF3L4 SFXN1 PER2 AKAP5 ATP8A1 MARCKS ANXA1 EOGT SKIL ACVR1B PRRX1 EFNA1 BZW1 RSBN1 ARRDC3 PML SYNPR PCDHGA9 PLPP3 PHF2 WEE1 GNS FBXL18
GDA TIPARP TSPAN12 EXOSC6 DBN1 ZC3H7B AKR7A2 RAPGEF2 VTI1B MED13L USP40 PPP3R1 HMGB2 TFG TFRC AQP3 SKP1 NUDT21 PANK3 ANK3 FBLN1 NAA60 CXADR ENAH DCN
TMEFF1 TMEM168 ZCCHC9 MAP1LC3B AFF1 DOK6 AL139300.1 CAMTA1 EHMT1 POLR2G HNRNPA3 NDFIP2 NAPA FEM1C PCDH11X CCDC117 PPP4R3B AL353671.1 RSRC2 TWNK MRPL33 RBSN ADD3 LBR GATAD1
ELAVL3 MYO5A DNAJC5 TNS3 BICD2 PRDM2 FNBP1L AP1AR FAF2 STK4 FAM199X DPYSL2 U2SURP EPG5 IBTK MIER3 CEP350 PRUNE1 MED28 MAP3K9 LARP1 DRC4 SLC35A4 CCDC50 KCTD20
NECTIN1 SRSF11 OSGIN2 TRPS1 ARK2N TBC1D22B TIMP2 EIF1 MORF4L1 SELENOF PDPK1 SLC45A3 MIS12 RNF44 ZCCHC3 PDE4B DYSF INSIG1 NARS1 ATP1A1 PRDX6 RNPS1 GNAI2 WDR47 SLC19A1
TMEM123 AL096711.2 RNF144B ZNF74 ZNF417 ADARB1 CLDN11 IQGAP1 NFAT5 HSPA8 ABCE1 GABBR2 RNF141 ZNF543 RUNX1T1 SEC24A VASH1 MAP9 OSBPL8 RGMB EFNB2 NOVA1 OAS2 PABPN1 ARF4
TMEM59 TMEM178B MAP4K5 PKIA BRWD3 NUFIP2 CTDSPL2 PRRG1 MXD1 ANKHD1 CBFB CLDN12 PCDHGA5 PAPOLA LCLAT1 MSRB3 RBFOX2 GPAM WDR4 DHX15 SOCS4 HS2ST1 SSBP3 TLNRD1 SLC25A39
TSPAN13 ZXDB RC3H2 G3BP2 OSTM1 SESN2 IRF2 BMP2K AMMECR1L TCF4 N4BP2 PODXL NDUFC2 NR3C1 PCDHGA1 ZNF12 MME RPH3A PPP3CB E2F2 SACS ZFP30 MRTFB TADA2B SUGT1
CSTF2T KMT5B SEMA6D ZNF362 LUZP2 BAALC NEBL ARL6IP5 DCUN1D4 MEF2D LMO3 RFK SETD7 HBEGF TGFBRAP1 GSE1 LMBRD2 TRAM2 NFIB YTHDF3 AFAP1 SACM1L CCL22 BBC3 ENC1
MON2 PDIA6 ENPP5 PPM1L RNF215 CIAPIN1 IAH1 ZNF706 UBE2W DDX18 PGAP1 PCDHGB5 UBE2V2 CAV2 HYOU1 SNX4 ZFAND5 MCMBP PRLR RIGI SPPL3 NAP1L1 PDGFA BRIX1 SHROOM2
ARHGAP12 ADAMTS5 ATP1B1 LFNG CPEB4 HIPK3 RUBCN UBE2N RSBN1L AP2A1 ADIPOR1 FGF2 ATF6 WWTR1 VEZF1 RREB1 MAP1B SLC40A1 DNAJB6 SESN3 MAP4K4 TSC22D1 PCDHGA11 LRRC19 NFYC
DICER1 PCDHGB6 NKTR SNURF HDGF SLC6A8 TPBG SOCS1 CENPQ ARID2 SMC4 DCAF7 HTD2 KDELR2 METTL2B AKAP1 ADCY1 KDM6A TP53INP2 NUP58 RBM26 KMT2C TOMM20 PFN2 PNRC2
EIF3J SELENOT RGL3 ALDH1A1 ADNP2 NSL1 PCDHGA6 CORO2B USP6NL RASGRP1 BAG3 PPM1K MYO10 ESS2 SH3BP4 TMPRSS3 KLHDC3 LCP1 TTF2 SLC1A2 EFCAB14 IQCJ-SCHIP1 FNIP2 PNP TRIM65
PCDH11Y PHACTR2 NLK MANEAL GPD2 CSNK1A1 SF3B6 TNRC18 HOXB9 HAPSTR1 PLSCR1 ADAM10 SETD1A CDK17 N4BP3 UBE4A FGA PDP2 CREBZF UBE2E3 GDI2 PPFIBP1 ARL5A PPIL1 STAT5B
APLP2 DCUN1D1 SLK SLC39A10 TSPAN14 TSC22D3 LTBP2 SNTB2 USP9Y CTCF VMA21 DENND11 TMT1A MGAT5 RAPH1 CDK19 KRIT1 SP4 TDG CASP3 VCL ARHGEF7 NEDD4 ZNF275 KLF13
SOCS3 SPOCK3 FHIP2A ARCN1 BRCA1 NR2C2 CDS2 UNKL ABI2 USP39 CEP55 GUF1 ELK4 STC1 ECPAS STAM TCF12 PPP1R13B TRPC4AP ATF4 ZCRB1 SEC62 ZNF714 IFT20 RAB4A
SERPINB5 ZBTB5 SEMA4C CREB1 GOLPH3L PLSCR4 PARVA LANCL1 PPP1R15B USF3 SPCS2 SLC29A1 HOOK1 LUC7L3 XIRP2 PXN HP1BP3 MAP2K4 TMCC1 SAFB2 HNRNPA1 STMN1 DPP8 MAGI2 DNAJB4
TMBIM1 VKORC1L1 SLC66A3 SLC31A1 ATRNL1 PRKAR2A AKAP13 GPT2 TMEM9B TMEM127 RER1 TTBK2 ANKRD52 CAVIN3 PLEC PCDHGB2 PATZ1 FOXN2 POFUT1 MSI2 CCT5 ZNF629 ALDOC SLC39A8 DLD
ACADM RDX SQSTM1 FZD3 LMO4 PCDHGA10 COPZ1 DDHD2 ZNF343 ARHGEF12 PCDHGC3 LRRC58 SLC25A1 ESYT1 CBL EXTL3 THBS2 STYX RHOU CNOT7 ZHX1 GRB10 DYRK2 LYRM7 HSPG2
SHE TMCO1 HMGCR RIT1 HS6ST2 ZNF460 CDK8 WDR26 MKLN1 TCF7L2 TRIM2 ZBTB40 PRR13 KLHL21 WASF2 NOL6 PINX1 TMEM106B MMP14 CDKN2B GALNT3 SEC24B CCNC MRGBP SLC25A10
KDR IFIT2 NAP1L3 ANKFY1 POLDIP3 ACBD5 CD99L2 WRN CHD7 NHSL3 FAM91A1 RASSF8 RLIM HIPK2 MAPK1IP1L GNAI3 SELENOI ITPR1 CDKN1B PTEN FNDC3B CD2AP MIER1 UHMK1 PAIP2
PURB SLFN5 RAD23B TRAF2 DR1 MYCT1 TMEM64 ERBB4 PSEN1 RNF24 ZFYVE16 TNRC6C GAS1 PSMB7 KMT2A NABP2 OXCT1 IGFBP4 CDC42SE2 MEX3A HNRNPH3 DDX17 CRTC3 TAF9B SREK1
ANKS1B IFNGR1 SIRT1 MLEC DAAM2 SARAF SUDS3 RBBP7 EIF2AK1 SATB1 RBM24 TXLNA MICAL1 ZNHIT3 ATF2 KBTBD8 SPATS2L LIX1L MCFD2 CYP1B1 UBE2J2 LRCH2 SCRN3 FAM13A MEGF9
AMOT SOD2 PAICS MAL2 RCC2 GID8 PCGF3 GGA3 COG5 PRKX ETV3 SENP7 CPS1 INTS2 MBLAC2 ZFHX3 ELL2 GPR107 EEF1AKMT2 SLC25A44 PRKAA2 RAB3C NDEL1 MATCAP2 ADAM19
CCSER1 XBP1 H1-10 ANK2 EIF2S3 RPS20 CCN1 AC068547.1 YAP1 SEC23IP CRY2 INSM1 DDX3Y SUN2 LHFPL2 SLC66A2 SOX10 GIMAP4 PDPN ACTR2 NCKAP5 CAMKV BNIP3L ACAP2 PHF10
HK2 SIN3B MARCHF6 BCL2L2-PABPN1 FAM193A CNOT1 USP32 PSAP ACVR2B ARHGEF37 FBXO28 ESCO2 MRPS35 SERBP1 KLHDC10 PTK2 ZNF70 GNPNAT1 CALCRL TMBIM6 CEP78 ZNF367 WDCP KLF3 PTPRK
LYN ARID1A DCP2 CLDND1 LDLR SYBU KLC1 ATP6AP1 RRM2 SLC39A6 KPNA6 IBA57 SEMA4B RAP2A THAP6 SPRED2 FAM222B NHLRC2 ATP9A DDX3X USP34 PHACTR4 PDIK1L ABAT TRUB1
AL445685.3 PITPNB SHTN1 STIM1 RAB1A ZNF197 CCN2 PCDHGA7 GMFB PAK1 PPP6C CASC3 MTERF4 RAB22A CSDE1 ADH5 SCARB2 OCRL NR5A2 PPM1H TUSC3 SF3A3 PIP4P2 NSD2 PTGR3
ZSWIM4 FNDC3A AC055839.2 SOBP SDC1 PLEKHA5 BRWD1 QSOX2 PAK2 PDXK ZMYM2 ETNK1 CMTM3 RPP14 FKBP9 MSN PTBP3 TOMM7 PTPN11 RAD1 PPM1B ITGA2 SPTSSA SLC26A2 MYO1C
ARRDC4 SLC35E1 AC005192.1 SYNJ2BP KLHL28 UBN2 PDCD10 USP5 HMGB3 SKIC8 TAF3 GBE1 MTURN CCND2 PPP2R2A ADCY9 TNFRSF11B FOXJ3 PPM1D EIF5A2 LNPK SOX7 STRAP M6PR QKI
SLC6A17 TRPC1 C5orf24 HUS1 GEMIN2 CDV3 CLIC4 ZNF264 GPATCH8 CTSB HOXB7 TMEM129 MLLT10 MOB4 CUL5 ARPP19 CBLB UBA6 PPFIA1 FMR1 SLC35F6 FCF1 SCD5 TMPO AUTS2
ANGPTL2 AKT2 IGF2BP2 ACER3 CDK6 USP48 ISCA1 SNRNP48 ETS2 KIF1B ZBTB34 AP1G1 C1orf198 PLEKHA3 TTL LARP4 SSRP1 EAF1 YOD1 ACSL3 ATAD2B GPM6A MSANTD3-TMEFF1 SEC24C IPO5
KIF16B SLC5A3 PLIN3 ITGA3 ITSN1 RGL1 ANXA3 PCDHGC4 SHLD2 MYEF2 JAK3 IPO9 SAMD10 ZNF518A CNOT4 MON1B TTPAL PCDHGA2 WSB2 CPSF6 TGFBR2 IGFBP5 PEG10 HES4 ARHGAP11A
MIDN CERS2 CDC42EP3 FAM219B EGFR SERINC3 MTMR2 PRDM1 RBM4 RBM5 NHSL1 SLC4A7 CDK5R1 BAZ2B ZNF24 GGA2 PRRC1 DYNC1LI2 AREL1 ZNF746 CTNNB1 VGLL3 WDR35 DNM3 TCTA
PTAR1 ZNF3 MYOZ2 CHN1 RNF149 PSD3 DNAJC10 GMNN SNCB GALNT10 RPRD2 FAM110B HNRNPH2 FOXP1 IST1 PBX3 SEC23A ESR1 HAUS8 CACNB4 TOX CYTH3 SLAIN2 ATP2A2 MOB1A
ZNF385A PCDHGC5 TMEM248 SERINC1 SGPL1 BRD1 C4orf46 H3-3B C18orf32 RGS4 LGALSL TENT5A ZNF22 NET1 GABRB2 WWC2 CFAP97 LMBR1 BMI1 ISL1 GOLM2 APAF1 HELLS YTHDC1 MAPRE2
TEX2 IRF4 RBMS1 ECT2 MTX3 CDKN1C B4GALT5 CCDC18 MDM4 SRPRA CLSTN1 SLC7A2 AKAP9 CCAR1 YPEL3 ERBB3 MORF4L2 ADAM22 MARK1 HOXD1 TMEM33 BMF FLOT2 ATP2B4 ABHD3
SRSF2 PRKACB DCLK1 ATP10D FIGN MBNL1 ERMN CUX1 NFYB SAR1A METTL2A CDK1 LYRM2 FLRT2 POSTN CNR1 AXIN2 ARL1 CCND3 PCNX3 MAT2A NAP1L5 AMMECR1 ZHX3 GDAP1
PALS1 RBM23 SEMA3C MRPS7 SLC2A3 SMC1A RFX7 CRY1 BAHD1 CAP1 ASH1L MS4A1 ZNF83 HIF1AN GATA4 EVI2A USP31 SMARCA2 NUP155 SCHIP1 SAMD8 BLTP1 TAB3 DDIT4 WDR82
ABHD2 TUBA1A TNRC6A GTF2E1 LTO1 GTF2A1 RBX1 CNOT6 PTPN18 LYSMD1 COA7 VPS36 MNT MTMR3 PGGT1B LIFR PRPS1 SHQ1 KLF9 KARS1 HEG1 SAFB ZKSCAN1 ZNF280C CMTM6
NNT TFAP2A BCAT1 ANP32B SECISBP2L PRELID3B MYLIP CAPN7 SEC22C ABLIM1 PPP1R8 CHD8 MPZL1 NXPE3 MIB1 GALNT6 POGZ FAM8A1

microRNA: hsa-miR-221-3p
